Cell type: T helper(Th) cell, Kidney
Species: Mus musculus
Database: CellMarker 2.0
Papers: Representation and relative abundance of cell-type selective markers in whole-kidney RNA-Seq data. Kidney international 2019 (PMID 30826016)
Tissue: Kidney
Condition: normal

Marker genes (3):
- Il4ra (interleukin 4 receptor, alpha): experiment (PMID 30826016)
- Cd4 (CD4 antigen): experiment (PMID 30826016)
- Cd40lg (CD40 ligand): experiment (PMID 30826016)
